GO term: dynactin binding
Species: Rattus norvegicus
Database: Gene Ontology annotations
Description: Binding to a dynactin complex; a large protein complex that activates dynein-based motor activity.
Identifier: GO:0034452
Parent terms: is a cytoskeletal protein binding
Aspect: molecular function
Evidence codes: IBA biological aspect of ancestor; IEA electronic annotation; ISO sequence orthology; ISS sequence or structural similarity

Genes annotated directly (3):
- Bicd1 (BICD cargo adaptor 1): enables, IBA; ISO
- Rufy3 (RUN and FYVE domain containing 3): enables, ISS; ISO
- Snx5 (sorting nexin 5): enables, ISS; IBA; IEA; ISO

Genes annotated directly: enables, IEA; ISO (4):
- Hook3 (hook microtubule-tethering protein 3)
- Rufy4 (RUN and FYVE domain containing 4)
- Snx6 (sorting nexin 6)
- Sptbn5 (spectrin, beta, non-erythrocytic 5)

Genes annotated directly: enables, ISO (5):
- Bbs4 (Bardet-Biedl syndrome 4)
- Bicd2 (BICD cargo adaptor 2)
- Bicdl1 (BICD family like cargo adaptor 1)
- Gsk3b (glycogen synthase kinase 3 beta)
- Htt (huntingtin)
